SOFITUZUMAB VEDOTIN
Homo sapiens, DGIdb

Targets (16):
- TUBA1A (tubulin alpha 1a): inhibitor; ChEMBL
- TUBA4A (tubulin alpha 4a): inhibitor; ChEMBL
- TUBB2B (tubulin beta 2B class IIb): inhibitor; ChEMBL
- TUBB8 (tubulin beta 8 class VIII): inhibitor; ChEMBL
- TUBA1C (tubulin alpha 1c): inhibitor; ChEMBL
- TUBA1B (tubulin alpha 1b): inhibitor; ChEMBL
- TUBA3E (tubulin alpha 3e): inhibitor; ChEMBL
- TUBA3C (tubulin alpha 3c): inhibitor; ChEMBL
- TUBB6 (tubulin beta 6 class V): inhibitor; ChEMBL
- TUBB1 (tubulin beta 1 class VI): inhibitor; ChEMBL
- TUBB2A (tubulin beta 2A class IIa): inhibitor; ChEMBL
- MUC16 (mucin 16, cell surface associated): binder; ChEMBL, TTD
- TUBB (tubulin beta class I): inhibitor; ChEMBL
- TUBB4B (tubulin beta 4B class IVb): inhibitor; ChEMBL
- TUBB3 (tubulin beta 3 class III): inhibitor; ChEMBL
- TUBB4A (tubulin beta 4A class IVa): inhibitor; ChEMBL
